Organism: Rattus norvegicus
Source: Reactome, Enrichment Map gene sets
Note: members projected from human orthologs

Genes (6):
- Slc16a7 (solute carrier family 16 member 7)
- Bsg (basigin)
- Slc16a1 (solute carrier family 16 member 1)
- Slc16a3 (solute carrier family 16 member 3)
- Slc16a8 (solute carrier family 16 member 8)
- Emb (embigin)

Pathway: Proton-coupled monocarboxylate transport
Identifier: R-RNO-433692.1
